Organism: Homo sapiens
Source: PanelApp Australia gene panels (green: diagnostic grade; amber: borderline; red: low evidence)

Genes on the panel (9):
- TTL (tubulin tyrosine ligase): amber, (biallelic; complex neurodevelopmental disorder MONDO:0100038)
- TUBA1A (tubulin alpha 1a): green, (monoallelic)
- TUBA8 (tubulin alpha 8): red, (biallelic; Cortical dysplasia, complex, with other brain malformations 8, MIM# 613180) PMID:19896110 PMID:31481326
- TUBB (tubulin beta class I): green, (monoallelic; Cortical dysplasia, complex, with other brain malformations 6, MIM# 615771) PMID:23246003 PMID:32085672
- TUBB2A (tubulin beta 2A class IIa): green, (monoallelic; Cortical dysplasia, complex, with other brain malformations 5, MIM# 615763) PMID:32571897
- TUBB2B (tubulin beta 2B class IIb): green, (monoallelic; Cortical dysplasia, complex, with other brain malformations 7, MIM# 610031) PMID:19465910 PMID:22333901
- TUBB3 (tubulin beta 3 class III): green, (monoallelic; Cortical dysplasia, complex, with other brain malformations 1, MIM# 614039) PMID:20829227 PMID:25059107
- TUBG1 (tubulin gamma 1): green, (monoallelic; Cortical dysplasia, complex, with other brain malformations 4, MIM# 615412) PMID:23603762 PMID:31086189
- TUBGCP4 (tubulin gamma complex component 4): red, (biallelic; Microcephaly and chorioretinopathy, autosomal recessive, 3 (MIM#616335)) PMID:25817018 PMID:32270730

Panel: Tubulinopathies
This panel was developed and used by the Australian Genomics Brain Malformations Flagship. It is maintained by VCGS. Tubulinopathies refer to a wide spectrum of cortical malformations that result from defects in genes encoding the tubulin protein that regulates neuronal migration during brain development. Brain malformations include: -A range of lissencephalies (classic lissencephaly, lissencephaly with cerebellar hypoplasia, lissencephaly with agenesis of the corpus callosum, and centrally predominant pachygyria), -Polymicrogyria-like cortical dysplasia, -Simplified gyral pattern, and -Microlissencephaly often in combination with dysplastic basal ganglia, corpus callosum abnormalities, and hypoplasia or dysplasia of the brain stem and cerebellum. Clinical features include motor and intellectual disabilities, epilepsy, and ocular findings of varying severity. Where imaging and clinical features are less specific, consider applying the Malformations of Cortical Development superpanel.
Parent terms: is a Neurology and neurodevelopmental disorders
